# Cowpox virus CPXV176 protein (gene: CPXV176 CDS)

Organism: Homo sapiens
Source: Enrichr library Virus-Host PPI P-HIPSTer 2020
Set type: human proteins that interact, or are predicted to interact, with a virus or viral protein
Resource: http://phipster.org/

Genes (37):
MSN, SEMA5A, GSK3B, SEMA3A, STAT3, PLXNA2, PLXNB2, PLXNA4, SRC, ARRB2, GRB2, SEMA6A, FN1, SEMA3G, PLXNB1, STAT1, CD8A, EZR, SEMA4F, SEMA5B, PLXNC1, SEMA4G, VCAM1, SEMA3B, EGFR,
PCNA, PLXNA1, TRIM28, SRPK2, CTNNB1, SEMA3D, PLXNB3, EP300, VARS1, SEMA6D, SEMA6C, SEMA3F
